Phenotype: abnormal cytokine secretion
Species: Mus musculus
Database: Mouse Genome Informatics, Mammalian Phenotype annotations of single-gene genotypes
Description: anomaly in the production or cellular release of any of the non-antibody proteins made by inflammatory leukocytes and some non-leukocytic cells that affect the behavior of other cells
Identifier: MP:0003009
Parent terms: is a abnormal immune serum protein physiology
Child terms with annotated genes: abnormal interferon secretion (326); abnormal tumor necrosis factor secretion (225); abnormal interleukin secretion (481); abnormal chemokine secretion (62)
Further genes annotated only to more specific terms: 510

Genes whose perturbation gives this phenotype (167):
- Myd88: Myd88<tm1Aki>/Myd88<tm1Aki> PMID:14993594; Myd88<tm1Aki>/Myd88<tm1Aki> PMID:17159982; Myd88<tm1Aki>/Myd88<tm1Aki> PMID:20855887; 1 more
- Tril: Tril<tm1.1Kaf>/Tril<tm1.1Kaf> PMID:25015823
- Dusp14: Dusp14<Gt(OST210117)Lex>/Dusp14<Gt(OST210117)Lex> PMID:24403530
- Tlr1: Tlr1<tm1Aki>/Tlr1<tm1Aki> PMID:12077222
- Abcg1: Abcg1<tm1Dgen>/Abcg1<tm1Dgen> PMID:17992262
- Nfil3: Nfil3<tm1Pbro>/Nfil3<tm1Pbro> PMID:24442434
- Lat2: Lat2<tm1Wz>/Lat2<tm1Wz> PMID:17081783
- Fbxo11: Fbxo11<Jf>/Fbxo11<+> PMID:12943368
- Tbx21 (T-box 21): Tbx21<tm1Glm>/Tbx21<tm1Glm> PMID:16827899
- Aim2: Aim2<tm1.1Vmd>/Aim2<tm1.1Vmd> PMID:20457908
- Ly9: Ly9<tm1Mckn>/Ly9<tm1Mckn> PMID:16365421
- Fos: Fos<tm1Wag>/Fos<tm1Wag> PMID:17178788
- Gpr34 (G protein-coupled receptor 34): Gpr34<tm1.1Shbg>/Gpr34<tm1.1Shbg> PMID:21097509
- Pilrb1 (paired immunoglobin-like type 2 receptor beta 1): Pilrb1<tm1Pgh>/Pilrb1<tm1Pgh> PMID:20065029
- Stat6: Stat6<tm1Gru>/Stat6<tm1Gru> PMID:16200068
- Mex3c: Mex3c<tm1Aki>/Mex3c<tm1Aki> PMID:24706898
- Ciita: Ciita<tm1Ccum>/Ciita<tm1Ccum> PMID:9164958
- Cxcr2: Cxcr2<tm1Mwm>/Cxcr2<tm1Mwm> PMID:11714818
- Ptgdr2 (prostaglandin D2 receptor 2): Ptgdr2<tm1Byl>/Ptgdr2<tm1Byl> PMID:16081770
- Mpz: Mpz<tm1Msch>/Mpz<+> PMID:12616486
- Ptprc: Ptprc<tm1Tyb>/Ptprc<tm1Tyb> PMID:15867094
- Tirap: Tirap<tm1Aki>/Tirap<tm1Aki> PMID:12447441
- Selp: Selp<tm1Bay>/Selp<tm1Bay> PMID:10453030
- Pdcd1lg2: Pdcd1lg2<tm1Dmp>/Pdcd1lg2<tm1Dmp> PMID:15897272
- Lect2: Lect2<tm1Ymg>/Lect2<tm1Ymg> PMID:15210819
- Map3k8: Map3k8<tm1Tmat>/Map3k8<tm1Tmat> PMID:15372110
- Stk17b: Stk17b<tm1Hed>/Stk17b<tm1Hed> PMID:15589167
- Stx11 (syntaxin 11): Stx11<tm1Bupa>/Stx11<tm1Bupa> PMID:23042080
- Ticam1: Ticam1<Lps2>/Ticam1<Lps2> PMID:16714379; Ticam1<tm1Aki>/Ticam1<tm1Aki> PMID:12855817; Ticam1<Lps2>/Ticam1<Lps2> PMID:20855887; 2 more
- Spred1: Spred1<tm1Hiin>/Spred1<tm1Hiin> PMID:15630138
- Cd28: Cd28<tm1Jmg>/Cd28<tm1Jmg> PMID:16908623; Cd28<tm1Jmg>/Cd28<tm1Mak> PMID:16908623
- Vipr2: Vipr2<tm1Ajh>/Vipr2<tm1Ajh> PMID:11698667
- Mavs: Mavs<tm1Aki>/Mavs<tm1Aki> PMID:16785313
- Sh2d1a: Sh2d1a<tm1Cpt>/Sh2d1a<tm1Cpt> PMID:11323694; Sh2d1a<tm1Cpt>/Sh2d1a<+> PMID:11323694; Sh2d1a<tm1Cpt>/Y PMID:11323694
- Traj18: Traj18<em1Hwata>/Traj18<em1Hwata> PMID:28986544
- Clec4b1: Clec4b1<em#Tsak>/Clec4b1<em#Tsak> PMID:27887882
- Unc93b1: Unc93b1<tm1.1Kmiy>/Unc93b1<tm1.1Kmiy> PMID:21683627
- Ptpn13: Ptpn13<tm1Gru>/Ptpn13<tm1Gru> PMID:17306571
- Nfkbib: Nfkbib<tm1.2Rsch>/Nfkbib<tm1.2Rsch> PMID:20975042
- Socs1 (suppressor of cytokine signaling 1): Socs1<tm1Jni>/Socs1<tm1Jni> PMID:10490100
- Pstpip2: Pstpip2<Lupo>/Pstpip2<Lupo> PMID:16397132
- Il4ra: Il4ra<tm1Fbb>/Il4ra<tm1Fbb> PMID:15142530
- Nfkbiz: Nfkbiz<tm1Aki>/Nfkbiz<tm1Aki> PMID:15241416
- Mapk3: Mapk3<tm1Gela>/Mapk3<tm1Gela> PMID:16081808
- Smad3: Smad3<tm1Xfw>/Smad3<tm1Xfw> PMID:10082515; Smad3<tm1Par>/Smad3<tm1Par> PMID:21525133
- Tnfsf4 (tumor necrosis factor (ligand) superfamily, member 4): Tnfsf4<tm1Sug>/Tnfsf4<tm1Sug> PMID:12555678; Tnfsf4<tm1Shr>/Tnfsf4<tm1Shr> PMID:10626891
- Atf2: Atf2<tm1Glm>/Atf2<tm1Glm> PMID:11157857
- Hpgds: Hpgds<tm1Urad>/Hpgds<tm1Urad> PMID:16547141
- Tnfaip3: Tnfaip3<tm1Ama>/Tnfaip3<tm1Ama> PMID:15334086
- Il10: Il10<tm1.1Roer>/Il10<tm1.1Roer> PMID:15534372; Il10<tm1Cgn>/Il10<tm1Cgn> PMID:17111348
- Pgr: Pgr<tm1Lyd>/Pgr<tm1Lyd> PMID:18026113
- Stat4: Stat4<tm1Gru>/Stat4<tm1Gru> PMID:16200068
- Il4: Il4<tm1Cgn>/Il4<tm1Cgn> PMID:9703318; Il4<tm1Cgn>/Il4<tm1Cgn> PMID:1948049
- Cxcl9: Cxcl9<tm1Jmf>/Cxcl9<tm1Jmf> PMID:17296171
- Ephb6: Ephb6<tm1Jwu>/Ephb6<tm1Jwu> PMID:15599401
- Fpr2: Fpr2<tm1.2Jimw>/Fpr2<tm1.2Jimw> PMID:20200280
- Lat: Lat<tm1.1Lov>/Lat<tm1.1Lov> PMID:12065840
- Foxp3: Foxp3<tm1Tch>/Y PMID:16275384; Foxp3<tm3Tch>/Y PMID:17273171
- Eif2ak4: Eif2ak4<tm1.2Dron>/Eif2ak4<tm1.2Dron> PMID:17343295
- Pecam1: Pecam1<tm1Mak>/Pecam1<tm1Mak> PMID:15632011
- H2-Ab1: H2-Ab1<b-tm1Doi>/H2-Ab1<b-tm1Doi> PMID:9164958
- Tbk1: Tbk1<tm1.1Lex>/Tbk1<tm1.1Lex> PMID:20651301
- Nod2: Nod2<tm1Vmd>/Nod2<tm1Vmd> PMID:16407890
- Fcmr: Fcmr<tm1Mak>/Fcmr<tm1Mak> PMID:23359703
- Ifnar1: Ifnar1<tm1Agt>/Ifnar1<tm1Agt> PMID:12960379
- Unc13d: Unc13d<Jinx>/Unc13d<Jinx> PMID:17420270
- Ppp3cb: Ppp3cb<tm1Jmk>/Ppp3cb<tm1Jmk> PMID:16648267
- Tcra: Tcra<Ln1Ogu>/Tcra<+> PMID:17785826
- Sctr: Sctr<tm1Bkcc>/Sctr<tm1Bkcc> PMID:17283064
- Sit1: Sit1<tm1Lsmn>/Sit1<tm1Lsmn> PMID:16107703
- Traf3ip2: Traf3ip2<tm1Sbn>/Traf3ip2<tm1Sbn> PMID:19155511
- Mir155: Mir155<tm1Brd>/Mir155<tm1Brd> PMID:17463290; Mir155<tm1Rsky>/Mir155<tm1Rsky> PMID:17463289; Mir155<tm1.1Rsky>/Mir155<tm1.1Rsky> PMID:17463289
- Ccr4: Ccr4<tm1Pwr>/Ccr4<tm1Pwr> PMID:12154006
- Il22: Il22<tm1.1Lex>/Il22<tm1.1Lex> PMID:17187052
- Dusp2: Dusp2<tm1Cmac>/Dusp2<tm1Cmac> PMID:16474395
- Ifih1: Ifih1<tm1.1Cln>/Ifih1<tm1.1Cln> PMID:16714379
- Orai1: Orai1<tm1Rao>/Orai1<tm1Rao> PMID:18591248
- Stim1: Stim1<tm1.1Kuro>/Stim1<tm1.1Kuro> PMID:18059272
- Mog: Mog<tm1Reid>/Mog<tm1Reid> PMID:14624757
- H2: H2<h4>/H2<h4> PMID:10222025; H2<d>/H2<d> PMID:16423048; H2<b>/H2<d> PMID:16423048
- Crh: Crh<tm1Maj>/Crh<tm1Maj> PMID:15843539
- Sgms1: Sgms1<tm1Jia>/Sgms1<tm1Jia> PMID:22580896
- Hoxa11os: Hoxa11os<em1Kaf>/Hoxa11os<em1Kaf> PMID:37494932
- Prf1: Prf1<tm1Clrk>/Prf1<tm1Clrk> PMID:11559824
- Tlr3: Tlr3<tm1Flv>/Tlr3<tm1Flv> PMID:14993594
- Dgkz: Dgkz<tm1Gak>/Dgkz<tm1Gak> PMID:31801815
- Bcl3: Bcl3<tm1Rsch>/Bcl3<tm1Rsch> PMID:16148099
- Fcer2a: Fcer2a<tm1Kik>/Fcer2a<tm1Kik> PMID:10712348
- Txk: Txk<tm1Pls>/Txk<tm1Pls> PMID:10213685
- Dusp10: Dusp10<tm1Flv>/Dusp10<tm1Flv> PMID:15306813
- Cabin1: Cabin1<tm1.1Che>/Cabin1<tm1.1Che> PMID:11714752
- Marchf7: Marchf7<Gt(ROSABetageo)1Summ>/Marchf7<Gt(ROSABetageo)1Summ> PMID:15670816; Marchf7<Gt(ROSABetageo)1Summ>/Marchf7<+> PMID:15670816
- Irak4: Irak4<tm1Yeh>/Irak4<tm1Yeh> PMID:11923871; Irak4<tm1Gram>/Irak4<tm1Gram> PMID:17337443; Irak4<tm1Aki>/Irak4<tm1Aki> PMID:17485511; 1 more
- Ccl2: Ccl2<tm1Rol>/Ccl2<tm1Rol> PMID:11257138
- Tlr9: Tlr9<M1Btlr>/Tlr9<M1Btlr> PMID:14993594
- Mmp28: Mmp28<tm1Mani>/Mmp28<tm1Mani> PMID:19265166
- Dusp1: Dusp1<tm1Brv>/Dusp1<tm1Brv> PMID:16380513
- Ifng: Ifng<tm1Ts>/Ifng<tm1Ts> PMID:10878379; Ifng<tm1Ts>/Ifng<tm1Ts> PMID:7908325; Ifng<tm1Ts>/Ifng<tm1Ts> PMID:8892638; 1 more
- Ms4a2 (membrane-spanning 4-domains, subfamily A, member 2): Ms4a2<tm1Knt>/Ms4a2<tm1Knt> PMID:9586641
- Tlr5: Tlr5<tm1Flv>/Tlr5<tm1Flv> PMID:16891416
- Anxa5: Anxa5<tm1Epo>/Anxa5<tm1Epo> PMID:17005907
- Card11: Card11<m1Btlr>/Card11<m1Btlr> PMID:19260764
- Bcl10: Bcl10<tm1Swm>/Bcl10<tm1Swm> PMID:17486093
- Peli1: Peli1<tm1.1Arte>/Peli1<tm1.1Arte> PMID:22902624
- Sema4a: Sema4a<tm1Kik>/Sema4a<tm1Kik> PMID:15780988
- Ltb4r1: Ltb4r1<tm1Tksh>/Ltb4r1<tm1Tksh> PMID:16177061
- Ighm: Ighm<tm1Cgn>/Ighm<tm1Cgn> PMID:11067910
- Cd14 (CD14 antigen): Cd14<tm1Frm>/Cd14<tm1Frm> PMID:11035061; Cd14<tm1Frm>/Cd14<+> PMID:11035061
- Icos: Icos<tm1Flv>/Icos<tm1Flv> PMID:16200068
- Was: Was<tm1Sbs>/Was<tm1Sbs> PMID:14645152
- Map4k1: Map4k1<tm1Tht>/Map4k1<tm1Tht> PMID:17115060
- Peli2: Peli2<tm1.1Arte>/Peli2<tm1.1Arte> PMID:29674674
- Litaf: Litaf<tm1Samr>/Litaf<tm1Samr> PMID:16954198
- Mif: Mif<tm1Mky>/Mif<tm1Mky> PMID:15922619
- Map3k2: Map3k2<tm1Bisu>/Map3k2<tm1Bisu> PMID:12138187
- Tmprss2: Tmprss2<tm1(KOMP)Vlcg>/Tmprss2<tm1(KOMP)Vlcg> PMID:30626688
- Card9: Card9<tm1Tks>/Card9<tm1Tks> PMID:17486093
- Nod1: Nod1<tm1Inoh>/Nod1<tm1Inoh> PMID:16418393
- Birc3: Birc3<tm1Rgk>/Birc3<tm1Rgk> PMID:16382159
- Pzp2: Pzp<tm1Vln>/Pzp<tm1Vln> PMID:12069948
- Lgals1: Lgals1<tm1Rob>/Lgals1<tm1Rob> PMID:18026113
- Mefv: Mefv<tm5.1(MEFV)Chae>/Mefv<tm5.1(MEFV)Chae> PMID:21600797
- Gfi1 (growth factor independent 1 transcription repressor): Gfi1<tm1Tmo>/Gfi1<tm1Tmo> PMID:11810106
- Lta: Lta<tm1Dch>/Lta<tm1Dch> PMID:15632007
- Ripk2: Ripk2<tm1Flv>/Ripk2<tm1Flv> PMID:11894098
- Il9: Il9<tm1Anjm>/Il9<tm1Anjm> PMID:16266865
- Gnai2: Gnai2<tm1Lbi>/Gnai2<tm1Lbi> PMID:8613481; Gnai2<tm1Lbi>/Gnai2<tm1Lbi> PMID:7663509; Gnai2<tm1Lbi>/Gnai2<tm1Lbi> PMID:15219458
- Pdcd4: Pdcd4<tm1Yhcn>/Pdcd4<tm1Yhcn> PMID:17114484
- Def6: Def6<Gt(OST307148)Lex>/Def6<Gt(OST307148)Lex> PMID:16470246
- Cd276: Cd276<tm1Wwh>/Cd276<tm1Wwh> PMID:15682454
- Il15: Il15<tm1Imx>/Il15<tm1Imx> PMID:15845528
- Slc15a4: Slc15a4<tm1Tkyo>/Slc15a4<tm1Tkyo> PMID:21277849
- Tnf: Tnf<tm1Ljo>/Tnf<tm1Ljo> PMID:9223320; Tnf<tm1Sek>/Tnf<tm1Sek> PMID:9426403
- Mapkapk2: Mapkapk2<tm1Mgl>/Mapkapk2<tm1Mgl> PMID:17030606
- Tlr2: Tlr2<tm1Aki>/Tlr2<tm1Aki> PMID:11431423; Tlr2<tm1Kir>/Tlr2<tm1Kir> PMID:17353199
- Nox1: Nox1<tm1Cyn>/Y PMID:23749776
- Tnfsf12 (tumor necrosis factor (ligand) superfamily, member 12): Tnfsf12<tm1Ash>/Tnfsf12<tm1Ash> PMID:16325585
- Cxcl10: Cxcl10<tm1Adl>/Cxcl10<tm1Adl> PMID:17296171
- Tnfrsf1a: Tnfrsf1a<tm1.1Gkl>/Tnfrsf1a<tm1.1Gkl> PMID:15289505
- Nfkb2: Nfkb2<tm1Brv>/Nfkb2<tm1Brv> PMID:9314550
- Ccr5: Ccr5<tm1Brv>/Ccr5<tm1Brv> PMID:9558111
- Havcr1: Havcr1<tm1Vlcg>/Havcr1<tm1Vlcg> PMID:22144095
- Pdcd1: Pdcd1<tm1Llc>/Pdcd1<tm1Llc> PMID:17182110
- Slamf1: Slamf1<tm1Cpt>/Slamf1<tm1Cpt> PMID:15123745
- Tlr4: Tlr4<lps-del>/Tlr4<lps-del> PMID:15039311
- Il18rap: Il18rap<tm1Yeh>/Il18rap<tm1Yeh> PMID:15843532
- Tlr6: Tlr6<tm1Aki>/Tlr6<tm1Aki> PMID:11431423
- Cd274 (CD274 antigen): Cd274<tm2Shr>/Cd274<tm2Shr> PMID:16358363; Cd274<tm1.1Lex>/Cd274<tm1.1Lex> PMID:17182110
- Ccr2: Ccr2<tm1Mae>/Ccr2<tm1Mae> PMID:10843684
- Ctss: Ctss<tm1Hap>/Ctss<tm1Hap> PMID:15661938
- Slc33a1: Slc33a1<tm1.1Lpu>/Slc33a1<+> PMID:24828632
- Erap1: Erap1<tm1Nsha>/Erap1<tm1Nsha> PMID:17128277
- Mmp9: Mmp9<tm1Tvu>/Mmp9<tm1Tvu> PMID:14764732
- Mapk8: Mapk8<tm1Flv>/Mapk8<tm1Flv> PMID:9851932
- Ctla4: Ctla4<tm1Shr>/Ctla4<tm1Shr> PMID:7584144
- Rel: Rel<tm1Grd>/Rel<tm1Grd> PMID:7649478; Rel<tm1Hcl>/Rel<tm1Hcl> PMID:10221648
- Fyn: Fyn<tm1Yik>/Fyn<tm1Yik> PMID:15902435
- Ramp1: Ramp1<tm1.1Tsuj>/Ramp1<tm1.1Tsuj> PMID:17923674
- Zbtb32: Zbtb32<tm1Iho>/Zbtb32<tm1Iho> PMID:15632058; Zbtb32<tm2Ppp>/Zbtb32<tm2Ppp> PMID:15542853
- Ahr: Ahr<tm1Bra>/Ahr<tm1Bra> PMID:19454665
- Nfkb1: Nfkb1<tm1Bal>/Nfkb1<tm1Bal> PMID:12235116; Nfkb1<tm1Brv>/Nfkb1<tm1Brv> PMID:9529315
- Clec7a: Clec7a<tm1Gdb>/Clec7a<tm1Gdb> PMID:17159984; Clec7a<tm1Yiw>/Clec7a<tm1Yiw> PMID:17159982
- Ido1: Ido1<tm1Alm>/Ido1<tm1Alm> PMID:17343295
- Mir21a: Mir21a<tm1.1Mer>/Mir21a<tm1.1Mer> PMID:21849676
- Nlrp3: Nlrp3<tm1Vmd>/Nlrp3<tm1Vmd> PMID:16407890
- Nlrc4: Nlrc4<tm1Vmd>/Nlrc4<tm1Vmd> PMID:16407890
- Crlf2: Crlf2<tm1Wjl>/Crlf2<tm1Wjl> PMID:16172260
